Organism: Danio rerio
Source: Gene Ontology annotations
Aspect: molecular function
Evidence codes: IEA electronic annotation

Genes annotated directly (1):
- gars1 (glycyl-tRNA synthetase 1): enables, IEA

GO term: glycine-tRNA ligase activity
Catalysis of the reaction: ATP + glycine + tRNA(Gly) = AMP + diphosphate + glycyl-tRNA(Gly).
Identifier: GO:0004820
Synonyms: glycyl-tRNA synthetase activity
Parent terms: is a aminoacyl-tRNA ligase activity
